Organism: Drosophila melanogaster
Source: Alliance of Genome Resources curated wild-type expression
Further genes annotated only to more specific terms: 766

Genes expressed here (2):
- Edg84A (Ecdysone-dependent gene 84A): (prepupal stage P4(ii), in situ reporter) PMID:23137796
- svp (seven up): (second instar larval stage, immunohistochemistry) PMID:18948419

Structure: larval thorax
Any thorax of the larva.
Identifier: FBbt:00001741
Parent terms: is a thorax; is a larval tagma
Child terms with annotated genes: larval thoracic segment (760); embryonic/larval thoracic sensillum (17)
